Organism: Mus musculus
Source: MSigDB 2026.2.Mm, Mammalian Phenotype Ontology

Members (434):
Poldip2, Ednrb, Il10, Myl2, Nek6, Bcar1, Ppp1r13l, Pvalb, Tmod1, Kcnj11, Dsc2, Casq2, Map3k1, Sgcd, Pard3b, Grem2, Kif26a, Asic2, Myh4, Ryr2, Ate1, Hrc, Sspn, Car3, Plau,
Slc4a1, Atp1a1, Gata5, Lemd2, Adra1b, Slc6a4, Plat, Atp2b1, Akap13, Ryr3, Ndrg4, Aldh2, Tbc1d25, Map4, Smarcd3, A1cf, Dnm1l, Pla2g5, Sectm1a, Obscn, Mylk3, Adra1a, Pde4d, Glrx3, Gucy1b1,
Tph1, Atp2b4, Dnm2, Fbxw5, Akap12, Or51e1, Ryr1, Lamp2, Clu, Dsg2, Mapk8, Cdc42, Efna1, Tmem70, Kcng2, Cavin1, Mrgprd, Mir208a, Itgb3, Nedd4l, Idua, Arhgef3, Ky, Tns3, Clcn1,
Cdc26, Hadha, Npy1r, Klk1, Gfra1, Pnpla2, Adamtsl2, Slc3a1, Cmtm3, Bmpr2, Adcy6, Vav3, Abi3bp, Cisd2, Mybpc2, Csnk1g2, Adm, Prkg1, Atp1a2, Lmod3, Gipc1, Hdnr, Arrb1, Erp44, Galnt1,
Myoz2, Lmod1, Myzap, Cdk5rap1, Atpaf1, Aebp2, Tbx3, Bmal1, Gdnf, Perm1, Lztr1, Nrtn, Aifm1, Dusp14, Adgrg7, Atp5if1, Il18, Pdc, 4933430I17Rik, Eftud2, Cirbil, Pik3cg, Jup, Slc8a1, Alpk3,
Rrad, Vim, Fhod3, Uvrag, Stk39, Mapk1, Mybpc3, Ddr2, Col3a1, Micu2, Nkx2-3, Cox14, Anpep, Sypl2, Nxn, Ank1, Adipoq, Adam7, Pla2g10, Plce1, Adra2b, Gas2l3, Mtmr14, Prkag2, Pln,
Dusp8, Slc4a7, Scn4a, Trpc6, Cacna2d1, Tpm3, Shc1, Clec9a, Hilpda, 3425401B19Rik, Nos3, Lepr, Platr4, Col6a1, Irx4, Tnnc1, Zfp235, Acot12, Ckm, S100a1, Jph1, Lama4, Trp53bp1, Pdk2, Rpl3l,
Slc2a5, Trpm2, Pax3, Gpld1, Creg1, Sgcg, Gjc1, Ivns1abp, Arsb, Smtn, Pex1, Mtg1, Apln, Eif4ebp1, Nr1h2, Myh6, Ret, Esr2, Col1a1, Rims4, Sgca, Klf15, Wars1, Hprt1, Appl1,
Entpd1, Chrm4, Asb7, Sh3tc1, Sfrp2, Nos1ap, Rangrf, Ergic3, Psap, Spp1, Aars1, Cacna1c, Ctsl, Tecrl, Srl, Des, Dmpk, Csrp3, Casq1, Mpp3, Srsf5, Sod1, Ep300, Hand2, Nxnl2,
Dst, Tincr, Zfp280d, Mapk14, Limch1, Chd4, Calb1, Scn5a, Cav3, Acta2, Cnot3, P2ry6, Ccr2, Lrrc10, Cert1, Thbs4, Abitram, Actmap, Atp2a2, Plin5, Corin, Ttn, Smad7, Cacna1h, Chrm2,
Kcna5, Ndufs6, Vegfa, Bcl2l13, Atp2a1, Kcnmb1, Egfr, Mylk, Cacnb1, Ren1, Sulf1, Tnnt1, Fbxo10, Abcg8, Orai1, Mef2c, Bag5, Sod2, Fxyd1, Dnajb4, Rbm20, Fgf2, Myh11, Ppp1r12b, Hey2,
Arhgap18, Ppargc1a, Xirp1, Ncam2, Clmp, Zfpm2, Tnnt2, Tmprss2, Avpi1, Pde1a, Smtnl1, Mmp9, Cyp2j5, Gja1, Asxl3, Agtr2, Icam1, Synm, Tshz3, Arhgef12, Ddah1, Strip2, Pdlim5, Cox7a1, Neb,
Ptcd1, Terc, Cldn12, Fkbp1a, Ube3c, Foxj3, Irag1, Ap4e1, Rbpj, Rgs2, Cyp19a1, Fnip1, Rxra, Stac3, Dlx2, Pdlim3, Mylk2, Hectd3, Mrps34, Vcl, Emd, Braf, Kcnk6, Nrg1, Kansl1,
Rora, Il6, D830005E20Rik, Chrm3, Klhl29, Dkk1, Gt(ROSA)26Sor, Nkx2-5, Hmox1, Rbm39, Cacna1s, Sln, Trim72, Ace2, Ier3, Lep, Timp3, Pkn1, Fam120b, Mb, Crim1, Sall3, Mir22, Sptbn4, Trim54,
Nos1, Grk5, Ctnna3, Slc2a4, Raf1, Ntsr1, Hspb8, Fzd8, Tbx20, Sync, Slc6a6, Ecsit, Tnni3k, Cryab, Ank2, Nbea, Mpzl3, Cap2, Cul3, Kcnma1, Pdcd1, Hbegf, Nexn, Ngf, Gfra2,
Grk2, Lmna, Ptger2, Ppp1r14a, Rreb1, Lims2, Leprotl1, Lrrc25, Speg, Aplnr, Ins2, Avpr1a, Crem, Clip3, Prdm4, Ark2n, Apex1, Chrne, Uts2r, Ldb3, Myh1, Ptpn11, Ncf1, Kras, Abcb11,
Rbpms, Cav1, Igf1, Vgll4, Dlg1, Mlip, Myh10, Mstn, Hcn4, Klf3, Lmod2, Med30, Izumo2, Arhgap42, Asph, Prkca, Hopx, Ppp3r1, Anxa6, Nol3, Baiap2l2, Abcc9, Rbks, Xiap, Klhl40,
Tnf, Babam1, Mrps12, Cmya5, Col6a3, Txnip, Ergic2, Dmd, Thra

Gene set: MP_ABNORMAL_MUSCLE_CONTRACTILITY
any anomaly in the ability of a muscle to shorten or to develop increased tension
Exact source: MP:0005620
